# chromosome condensation (GO:0030261)

Organism: Caenorhabditis elegans
Source: WormEnrichr library GO Biological Process 2018
Set type: genes annotated to a Gene Ontology biological process

Genes (12):
set-9, rad-51, bir-1, set-26, hcp-6, cdl-1, capg-1, air-2, mix-1, klp-19, dpy-28, scc-2
